PD226217
Homo sapiens, Probes & Drugs

Targets (5):
- HSD17B10 (hydroxysteroid 17-beta dehydrogenase 10): biochemical pActivity 4.6
- MAPK1 (mitogen-activated protein kinase 1): biochemical pActivity 4.8
- MAPT (microtubule associated protein tau): biochemical pActivity 4.9
- TP53 (tumor protein p53): biochemical pActivity 4.6
- TSHR (thyroid stimulating hormone receptor): biochemical pActivity 5.9
